# negative regulation of cardiac muscle hypertrophy

Organism: Mus musculus
Source: Gene Ontology annotations
Aspect: biological process
Evidence codes: IDA direct assay; IEA electronic annotation; IGI genetic interaction; IMP mutant phenotype; ISO sequence orthology

Any process that decreases the rate, frequency or extent of the enlargement or overgrowth of all or part of the heart due to an increase in size (not length) of individual cardiac muscle fibers, without cell division.

Genes annotated directly (16):
- Gsk3b (glycogen synthase kinase 3 beta): acts upstream of or within, IDA PMID:11782539 | involved in, IEA
- Tnfrsf1a (tumor necrosis factor receptor superfamily, member 1a): involved in, IGI with Tnfrsf1b (occurs in aortic valve; happens during aortic valve development) PMID:26491108
- Cav3 (caveolin 3): acts upstream of or within, IMP (negatively regulates cardiac muscle hypertrophy) PMID:18552160 | involved in, IEA; ISO
- Bmp10 (bone morphogenetic protein 10): involved in, IMP PMID:16798733
- Smad4 (SMAD family member 4): involved in, IMP PMID:16151019
- Mlip (muscular LMNA-interacting protein): acts upstream of or within, IDA PMID:22343712
- Cers1 (ceramide synthase 1): involved in, IEA
- Stub1 (STIP1 homology and U-Box containing protein 1): involved in, ISO; IEA
- Tnfrsf1b (tumor necrosis factor receptor superfamily, member 1b): involved in, IGI with Tnfrsf1a (occurs in aortic valve; happens during aortic valve development) PMID:26491108
- Notch1 (notch 1): involved in, IMP (occurs in aortic valve; happens during aortic valve morphogenesis) PMID:26491108
- Rgs2 (regulator of G-protein signaling 2): involved in, IMP PMID:19127022
- Gata5 (GATA binding protein 5): involved in, IMP (occurs in heart left ventricle; part of aortic valve morphogenesis) PMID:21633169; IMP (occurs in interventricular septum; part of aortic valve morphogenesis) PMID:21633169
- Gsk3a (glycogen synthase kinase 3 alpha): involved in, IEA
- Mrgprd (MAS-related GPR, member D): involved in, IMP PMID:29443552; IMP PMID:30339496
- Glrx3 (glutaredoxin 3): involved in, IMP PMID:18258855
- Jund (jun D proto-oncogene, AP-1 transcription factor subunit): involved in, ISO; IEA

Genes annotated directly: involved in, ISO (6):
Gdf1, P2rx4, Kcnn4, Jarid2, Trim63, Fbxo32

Further genes annotated to more specific terms (19):
G6pdx Pparg Foxo1 Akap1 Smad3 Pak1 Ctdp1 Tomm70a Pi16 Foxp1 Atp2b4 Rbm10 Errfi1 Ppara Zfp418 Lmna Rgs4 G6pd2 Yy1

Identifier: GO:0010614
Parent terms: is a regulation of cardiac muscle hypertrophy; is a negative regulation of muscle hypertrophy
Regulates: negatively regulates cardiac muscle hypertrophy
Child terms with annotated genes: negative regulation of cell growth involved in cardiac muscle cell development (16); negative regulation of cardiac muscle hypertrophy in response to stress (7)
